Organism: Macaca mulatta
Source: Gene Ontology annotations
Aspect: molecular function
Further genes annotated only to more specific terms: 368
Evidence codes: IBA biological aspect of ancestor; IEA electronic annotation; ISS sequence or structural similarity

Genes annotated directly (1):
- GAS6 (growth arrest specific 6): enables, IBA; IEA; ISS

Genes annotated directly: enables, IEA; IBA (4):
CD274, CD70, CD86, ICAM1

Genes annotated directly: enables, IEA (95):
IAPP FN1 EDN1 WNT7A DLL1 F6W2A6 SEMA6D PGF A0A5F7ZAL9 EFNA1 NECTIN4 VEGFC HMGB1 PTH PDGFB EFNA5 VEGFA GCG ICOSLG WNT9B LGI1 TNF WNT8B SELPLG EREG
IGF1 TNFRSF14 CCL26 WNT1 CORT EPGN WNT4 PF4 DLL4 HBEGF CXCL13 BAG6 VEGFB INS APP ANGPT2 VEGFD IL17D EFNB2 ANGPT1 NRG4 IL18 WNT10A APOA1 WNT3
WNT3A SEMA3E CCL11 PLAU TGFA CCK APOB HSPA8 PECAM1 CTSG F2 SEMA4D MAMU-E IGFBP5 CLU BTC SFRP2 LRPAP1 NRG1 F2RL2 CD72 AREG WNT9A NODAL C3
WNT7B NRG3 GIP SST GPNMB PNOC EGF WNT8A APOE PENK WNT2 RELN ZP3 CR2 TNFSF11 APOA2 IGF2 BMP2 PGLYRP1 PDGFA

Genes annotated directly: enables, IBA (30):
A0A5F7Z919, A0A5F7ZQN0, C1QB, C1QC, C1QTNF2, C1QTNF5, C1QTNF7, C1QTNF8, CD48, CLEC2A, CLEC2D, H9H333, ICAM5, IGFBPL1, INSL5, IZUMO1, KAZALD1, LOC106998081, LOC694076, LOC694135, LOC694341, LOC694466, LOC694600, LOC717486, NBL1,
RLN3, TAFA2, TAFA3, TAFA5, TNFSF4

Genes annotated directly: enables, IBA; IEA (15):
- ICAM2 (intercellular adhesion molecule 2)
- PDCD1LG2
- IGFBP7 (insulin like growth factor binding protein 7)
- CD58 (CD58 molecule)
- FGL1 (fibrinogen like 1)
- CLEC2B (C-type lectin domain family 2 member B)
- GREM1 (gremlin 1, DAN family BMP antagonist)
- ICAM4 (intercellular adhesion molecule 4)
- NTS (neurotensin)
- NECTIN2 (nectin cell adhesion molecule 2)
- TAFA1 (TAFA chemokine like family member 1)
- MMRN2 (multimerin 2)
- TAFA4 (TAFA chemokine like family member 4)
- GREM2 (gremlin 2, DAN family BMP antagonist)
- CD80 (CD80 molecule)

GO term: receptor ligand activity
The activity of a gene product that interacts with a receptor to effect a change in the activity of the receptor. Ligands may be produced by the same cell that expresses the receptor. Ligands may also be expressed at the plasma membrane of an adjacent cell (e.g. Notch ligands) or be secreted and diffuse extracellularly from their point of origin to the receiving cell (e.g. interleukins).
Identifier: GO:0048018
Synonyms: signaling receptor ligand activity
Parent terms: is a signaling receptor activator activity
Child terms with annotated genes: opioid peptide activity (3); cytokine activity (204); hormone activity (118); growth factor activity (124); morphogen activity (3); chemoattractant activity (34); chemorepellent activity (28); neuropeptide activity (28)
